Organism: Mus musculus
Source: Gene Ontology annotations
Aspect: biological process
Evidence codes: IEA electronic annotation; IMP mutant phenotype; ISO sequence orthology

Genes annotated directly (5):
- Psap (prosaposin): acts upstream of or within, IMP PMID:17353235
- B3galt2 (UDP-Gal:betaGlcNAc beta 1,3-galactosyltransferase, polypeptide 2): involved in, IEA; ISO
- Gba1 (glucosylceramidase beta 1): acts upstream of or within, IMP PMID:17954912; IMP PMID:18346921
- B3galt1 (UDP-Gal:betaGlcNAc beta 1,3-galactosyltransferase, polypeptide 1): involved in, IEA; ISO
- B4galt3 (UDP-Gal:betaGlcNAc beta 1,4-galactosyltransferase, polypeptide 3): involved in, IEA; ISO

Further genes annotated to more specific terms (3):
- Ugcg (UDP-glucose ceramide glucosyltransferase)
- Gba2 (glucosidase beta 2)
- Fa2h (fatty acid 2-hydroxylase)

GO term: glucosylceramide metabolic process
The chemical reactions and pathways involving glucosylceramides, any compound formed by the replacement of the glycosidic hydroxyl group of a cyclic form of glucose by a ceramide group. They are neutral glycolipids containing equimolar amounts of fatty acid, glucose, and sphingosine or a sphingosine derivative.
Identifier: GO:0006678
Synonyms: glucosylceramide metabolism
Parent terms: is a glycosylceramide metabolic process
Child terms with annotated genes: glucosylceramide biosynthetic process (2); glucosylceramide catabolic process (2)
